MAB21L3 (Homo sapiens): relations recorded in MSigDB transcription factor motif sets

MAB21L3 has its expression controlled by FOXA1; FOXA2; FOXF2; FOXO4; GFI1; PAX4; POU2F1; SRY; TFCP2.